TG(22:2(13Z,16Z)/18:1(11Z)/22:6(4Z,7Z,10Z,13Z,16Z,19Z))
Homo sapiens, Harmonizome dataset HMDB Metabolites of Enzymes

Link: http://www.hmdb.ca/metabolites/HMDB54439
Set type: metabolite
Association: protein-metabolite associations by manual literature curation
Measurement: association by literature curation

Genes (34):
- DGAT1 (diacylglycerol O-acyltransferase 1)
- PNLIP (pancreatic lipase)
- CD36 (CD36 molecule (CD36 blood group))
- MTTP (microsomal triglyceride transfer protein)
- LIPA (lipase A, lysosomal acid type)
- MOGAT3 (monoacylglycerol O-acyltransferase 3)
- APOE (apolipoprotein E)
- MOGAT2 (monoacylglycerol O-acyltransferase 2)
- CPT1A (carnitine palmitoyltransferase 1A)
- MOGAT1 (monoacylglycerol O-acyltransferase 1)
- PNPLA4 (patatin like domain 4, phospholipase and triacylglycerol lipase)
- CPT1B (carnitine palmitoyltransferase 1B)
- LPL (lipoprotein lipase)
- LIPC (lipase C, hepatic type)
- SLC27A1 (solute carrier family 27 member 1)
- DGAT2 (diacylglycerol O-acyltransferase 2)
- CEL (carboxyl ester lipase)
- LIPE (lipase E, hormone sensitive type)
- LIPF (lipase F, gastric type)
- PNPLA3 (patatin like domain 3, 1-acylglycerol-3-phosphate O-acyltransferase)
- CETP (cholesteryl ester transfer protein)
- LIPG (lipase G, endothelial type)
- APOA4 (apolipoprotein A4)
- APOC3 (apolipoprotein C3)
- CES1 (carboxylesterase 1)
- P4HB (prolyl 4-hydroxylase subunit beta)
- PLB1 (phospholipase B1)
- APOA5 (apolipoprotein A5)
- PNLIPRP2 (pancreatic lipase related protein 2 (gene/pseudogene))
- APOA1 (apolipoprotein A1)
- PNLIPRP1 (pancreatic lipase related protein 1)
- APOB (apolipoprotein B)
- MGLL (monoglyceride lipase)
- CPT2 (carnitine palmitoyltransferase 2)
